# GOBP_SCHWANN_CELL_PROLIFERATION

Organism: Homo sapiens
Source: MSigDB 2026.2.Hs, GO biological process

Schwann cell proliferation

Members (9):
ASCL2 CERS2 DICER1 MIR221 MIR222 NF2 RNF10 SKI SOX10

Exact source: GO:0014010
